nucleoside triphosphate catabolic process
Macaca mulatta, Gene Ontology annotations

The chemical reactions and pathways resulting in the breakdown of a nucleoside triphosphate, a compound consisting of a nucleobase linked to a deoxyribose or ribose sugar esterified with triphosphate on the sugar.

Identifier: GO:0009143
Synonyms: nucleoside triphosphate breakdown; nucleoside triphosphate catabolism; nucleoside triphosphate degradation
Parent terms: is a catabolic process; is a nucleoside triphosphate metabolic process
Child terms with annotated genes: CTP catabolic process (1); UTP catabolic process (1)
Aspect: biological process
Evidence codes: IBA biological aspect of ancestor; IEA electronic annotation

Genes annotated directly (5):
- DCTPP1 (dCTP pyrophosphatase 1): involved in, IEA
- ITPA (inosine triphosphatase): involved in, IEA
- SMPDL3A (sphingomyelin phosphodiesterase acid like 3A): involved in, IEA
- ENPP1 (ectonucleotide pyrophosphatase/phosphodiesterase 1): involved in, IBA; IEA
- ENPP3 (ectonucleotide pyrophosphatase/phosphodiesterase 3): involved in, IBA; IEA

Further genes annotated to more specific terms (1):
- ENTPD7 (ectonucleoside triphosphate diphosphohydrolase 7)
